T Cells
Homo sapiens, Enrichr library PanglaoDB Augmented 2021

Set type: marker genes of a cell type
Resource: https://panglaodb.se/

Genes (165):
S1PR4, BATF3, GZMA, IL10RA, ARHGAP9, TRBV7-2, CD40LG, CD3G, RHOH, ITK, CCR5, TRBC2, TIGIT, SLAMF6, CXCR3, CCL3, GIMAP1, IL2RA, DOK2, GBP5, CERK, BIN2, P2RY10, LAT, PFN1P1,
SEMA6D, GIMAP6, BRAF, CD96, SYT3, MYB, TRBV19, GNLY, KLRB1, FMNL1, CD244, TBX21, DUSP2, GZMB, CCL4, RORA, GZMH, CXCR6, HCST, RASAL3, SEPTIN1, IFNG, LSP1, TAGAP, IL2RB,
CCR7, TXK, TRDC, SELL, IL16, CD7, SLAMF1, SIRPG, ITGAL, CD3D, CD52, TNFAIP3, SIT1, FAM110A, CCL4L2, GRAP2, TRBV5-1, IL2RG, GIMAP4, GZMK, CCL20, GMFG, LEF1, CXCR4, SATB1,
GPR171, TRAT1, MBD2, TRGV10, CD5, HOPX, CD160, PMCH, THEMIS, CD8B, GIMAP5, MYO1G, PXDC1, SNX20, IL32, CD48, CLEC2D, JAML, TRBC1, TCF7, CD247, CTSW, CREM, IL18RAP, BCL2,
CD81, GIMAP2, ARHGAP30, NOTCH3, GPR174, CD53, GPR65, SKAP1, CYTIP, PTPN22, TBC1D10C, TRAF3IP3, PTPRCAP, CD3E, MAFF, CCL5, GDPD3, LCP2, GIMAP7, LCK, S100A4, THY1, SASH3, CYTL1, CD4,
PARVG, GEM, TNFSF8, PRF1, TRAC, CD6, LTB, PYHIN1, CD8A, LAG3, CD2, IFIT3, DKK3, ZAP70, TRBV20-1, EEF1B2P3, ICOS, IL18R1, SELPLG, NABP1, TRBV29-1, CD69, CST7, NCR3, CD28,
JUNB, CD163L1, TNFRSF4, SH2D1A, EVI2B, IL7R, PTPRC, TRAF1, UBASH3A, NKG7, PSTPIP1, CYTH4, TGIF1, TRAV13-1, CCR2
